NONHSAG033247
Homo sapiens, miEAA, NPInter mature

microRNAs (4):
hsa-miR-328-3p hsa-miR-193b-3p hsa-miR-149-3p hsa-miR-339-5p
